Organism: Mus musculus
Source: Rat Genome Database Pathway Ontology annotations
Evidence codes: IMP mutant phenotype; ISO sequence orthology

Genes annotated directly (32):
- Plcb4 (phospholipase C, beta 4): ISO PMID:17524618
- Copb1 (coatomer protein complex, subunit beta 1): ISO PMID:18491053
- Prkcd (protein kinase C, delta): ISO PMID:19934406
- Phlpp2 (PH domain and leucine rich repeat protein phosphatase 2): ISO PMID:18511290
- Prkch (protein kinase C, eta): ISO PMID:19934406; ISO PMID:9677361
- Plcb1 (phospholipase C, beta 1): ISO PMID:17524618
- Prkcq (protein kinase C, theta): ISO PMID:19934406
- Prkca (protein kinase C, alpha): ISO PMID:19934406
- Prkce (protein kinase C, epsilon): ISO PMID:19934406
- Pard3 (par-3 family cell polarity regulator): ISO PMID:16525119
- Plcb3 (phospholipase C, beta 3): ISO PMID:17524618
- Plcb2 (phospholipase C, beta 2): ISO PMID:17524618
- Prkcb (protein kinase C, beta): ISO PMID:19934406
- Prkci (protein kinase C, iota): ISO PMID:16525119; ISO PMID:19934406
- Lck (lck proto-oncogene, Src family tyrosine kinase): ISO PMID:15380937
- Rack1 (receptor for activated C kinase 1): ISO PMID:18491053
- Pard6b (par-6 family cell polarity regulator beta): ISO PMID:16525119
- Phlpp1 (PH domain and leucine rich repeat protein phosphatase 1): ISO PMID:18511290; ISO PMID:20819118
- Prkcz (protein kinase C, zeta): IMP PMID:20570724; ISO PMID:16525119; ISO PMID:19934406
- Ldb3 (LIM domain binding 3): ISO PMID:15380937; ISO PMID:18491053
- Cdc37 (cell division cycle 37): ISO PMID:19934406
- Prkcg (protein kinase C, gamma): ISO PMID:19934406
- Rasa1 (RAS p21 protein activator 1): ISO PMID:7588705
- Pard6g (par-6 family cell polarity regulator gamma): ISO PMID:16525119
- Pcnt (pericentrin (kendrin)): ISO PMID:15380937
- Pard6a (par-6 family cell polarity regulator alpha): ISO PMID:16525119
- Btk (Bruton agammaglobulinemia tyrosine kinase): ISO PMID:15380937
- Pdpk1 (3-phosphoinositide dependent protein kinase 1): ISO PMID:19934406
- Hsp90aa1 (heat shock protein 90, alpha (cytosolic), class A member 1): ISO PMID:19934406
- Fscn1 (fascin actin-bundling protein 1): ISO PMID:15380937
- Pick1 (protein interacting with C kinase 1): ISO PMID:18491053
- Fyn (Fyn proto-oncogene, Src family tyrosine kinase): ISO PMID:15380937

Pathway: protein kinase C (PKC) signaling pathway
Protein kinase C constitutes a family of serine/threonine kinases activated by diacylglycerol (DAG) and calcium whose signal transduction plays important roles in many cellular processes. Ligand-activated G protein-coupled receptors, via the Galphaq pathway, stimulate phospholipase C, which cleaves PIP2 into DAG and IP3. IP3 promotes calcium release.
Identifier: PW:0000840
Parent terms: is a signaling pathway involving second messengers; is a serine/threonine-specific kinase mediated signaling pathway
